Disease: nuclear type mitochondrial complex I deficiency 13
Species: Rattus norvegicus
Database: Alliance of Genome Resources disease annotations
Description: A nuclear type mitochondrial complex I deficiency that has material basis in homozygous or compound heterozygous mutation in the NDUFA2 gene on chromosome 5q31.3.
Identifier: DOID:0112076
Synonyms: MC1DN13; NDUFA2-related condition
Parent terms: is a autosomal recessive disease; is a nuclear type mitochondrial complex I deficiency
Evidence codes: IEA electronic annotation

Associated genes (3):
- LOC120099907 (NADH dehydrogenase [ubiquinone] 1 alpha subcomplex subunit 2-like): implicated via orthology, IEA based on NDUFA2 (Hsa)
- Ndufa2 (NADH:ubiquinone oxidoreductase subunit A2): implicated via orthology, IEA based on NDUFA2 (Hsa)
- Ndufa2-ps1 (NADH:ubiquinone oxidoreductase subunit A2, pseudogene 1): implicated via orthology, IEA based on NDUFA2 (Hsa)
